Organism: Homo sapiens
Source: Harmonizome dataset HPO Gene-Disease Associations
Set type: phenotype
Association: gene-phenotype associations by mapping disease genes to disease phenotypes
Measurement: association by data aggregation

Genes (92):
- AKT1 (AKT serine/threonine kinase 1)
- ALK (ALK receptor tyrosine kinase)
- ALX3 (ALX homeobox 3)
- APC (APC regulator of Wnt signaling pathway)
- ARMC5 (armadillo repeat containing 5)
- ASCL1 (achaete-scute family bHLH transcription factor 1)
- BAP1 (BRCA1 associated deubiquitinase 1)
- BCR (BCR activator of RhoGEF and GTPase)
- BDNF (brain derived neurotrophic factor)
- BMPR1A (bone morphogenetic protein receptor type 1A)
- BRAF (B-Raf proto-oncogene, serine/threonine kinase)
- CCBE1 (collagen and calcium binding EGF domains 1)
- CDKN2A (cyclin dependent kinase inhibitor 2A)
- CHEK2 (checkpoint kinase 2)
- CRKL (CRK like proto-oncogene, adaptor protein)
- DICER1 (dicer 1, ribonuclease III)
- EDN3 (endothelin 3)
- EPCAM (epithelial cell adhesion molecule)
- ERBB2 (erb-b2 receptor tyrosine kinase 2)
- EWSR1 (EWS RNA binding protein 1)
- FAT4 (FAT atypical cadherin 4)
- FOXC2 (forkhead box C2)
- GABRD (gamma-aminobutyric acid type A receptor subunit delta)
- GDNF (glial cell derived neurotrophic factor)
- GLI3 (GLI family zinc finger 3)
- GPC3 (glypican 3)
- GPC4 (glypican 4)
- HACE1 (HECT domain and ankyrin repeat containing E3 ubiquitin protein ligase 1)
- HRAS (HRas proto-oncogene, GTPase)
- IDH1 (isocitrate dehydrogenase (NADP(+)) 1)
- IDH2 (isocitrate dehydrogenase (NADP(+)) 2)
- KARS1 (lysyl-tRNA synthetase 1)
- KCNAB2 (potassium voltage-gated channel subfamily A regulatory beta subunit 2)
- KIF1B (kinesin family member 1B)
- KIT (KIT proto-oncogene, receptor tyrosine kinase)
- KLLN (killin, p53 regulated DNA replication inhibitor)
- KRAS (KRas proto-oncogene, GTPase)
- L2HGDH (L-2-hydroxyglutarate dehydrogenase)
- LIN28B (lin-28 RNA binding posttranscriptional regulator B)
- LRRFIP2 (LRR binding FLII interacting protein 2)
- MAPK1 (mitogen-activated protein kinase 1)
- MDM2 (MDM2 proto-oncogene)
- MLH1 (mutL homolog 1)
- MLH3 (mutL homolog 3)
- MN1 (MN1 proto-oncogene, transcriptional regulator)
- MSH2 (mutS homolog 2)
- MSH6 (mutS homolog 6)
- MYCN (MYCN proto-oncogene, bHLH transcription factor)
- NBN (nibrin)
- NF1 (neurofibromin 1)
- NF2 (NF2, moesin-ezrin-radixin like (MERLIN) tumor suppressor)
- NFIX (nuclear factor I X)
- NME1 (NME/NM23 nucleoside diphosphate kinase 1)
- NOTCH3 (notch receptor 3)
- NRAS (NRAS proto-oncogene, GTPase)
- NSD1 (nuclear receptor binding SET domain protein 1)
- OCRL (OCRL inositol polyphosphate-5-phosphatase)
- OFD1 (OFD1 centriole and centriolar satellite protein)
- PALB2 (partner and localizer of BRCA2)
- PDGFB (platelet derived growth factor subunit B)
- PDGFRA (platelet derived growth factor receptor alpha)
- PDGFRB (platelet derived growth factor receptor beta)
- PHOX2B (paired like homeobox 2B)
- PIK3CA (phosphatidylinositol-4,5-bisphosphate 3-kinase catalytic subunit alpha)
- PMS1 (PMS1 homolog 1, mismatch repair system component)
- PMS2 (PMS1 homolog 2, mismatch repair system component)
- PRDM16 (PR/SET domain 16)
- PRKAR1A (protein kinase cAMP-dependent type I regulatory subunit alpha)
- PTCH1 (patched 1)
- PTCH2 (patched 2)
- PTEN (phosphatase and tensin homolog)
- PTPN11 (protein tyrosine phosphatase non-receptor type 11)
- RAF1 (Raf-1 proto-oncogene, serine/threonine kinase)
- RET (ret proto-oncogene)
- RUNX1 (RUNX family transcription factor 1)
- SDHAF2 (succinate dehydrogenase complex assembly factor 2)
- SDHB (succinate dehydrogenase complex iron sulfur subunit B)
- SDHC (succinate dehydrogenase complex subunit C)
- SDHD (succinate dehydrogenase complex subunit D)
- SKI (SKI proto-oncogene)
- SMARCB1 (SWI/SNF related BAF chromatin remodeling complex subunit B1)
- SOX2 (SRY-box transcription factor 2)
- SPRED1 (sprouty related EVH1 domain containing 1)
- SUFU (SUFU negative regulator of hedgehog signaling)
- TGFBR2 (transforming growth factor beta receptor 2)
- TOP2A (DNA topoisomerase II alpha)
- TP53 (tumor protein p53)
- TSC1 (TSC complex subunit 1)
- TSC2 (TSC complex subunit 2)
- VHL (von Hippel-Lindau tumor suppressor)
- WRN (WRN RecQ like helicase)
- WT1 (WT1 transcription factor)

Gene list: neoplasm of the nervous system
Link: http://compbio.charite.de/hpoweb/showterm?id=HP:0004375
